telencephalon floor plate
Mus musculus, Alliance of Genome Resources curated wild-type expression

Identifier: EMAPA:16655
Parent terms: is a floor plate; part of telencephalon
Aspect: anatomical structure

Genes expressed here (5):
- Fgf8 (fibroblast growth factor 8): (TS15, RNA in situ) PMID:17509151; (TS15, RNA in situ) PMID:7768185; 1 more
- Hsf2 (heat shock factor 2): (TS15, RNA in situ) PMID:9122205
- Nkx2-1 (NK2 homeobox 1): (TS15, RNA in situ) PMID:9620767
- Shh (sonic hedgehog signaling molecule): (TS15, RNA in situ) PMID:8575293
- Sp8 (trans-acting transcription factor 8): (TS15, RNA in situ) PMID:17509151
